ZNF488 (zinc finger protein 488)
Homo sapiens, ChEA3 tissue library, adipose

Content: genes co-expressed with the factor in samples of this tissue

Co-expressed genes (300):
TP73, GBX2, MYBL2, HS3ST6, HOXD11, NUSAP1, E2F1, ASF1B, RP11-350O14.18, TYMS, RP1-85D24.1, TCF19, CDT1, FOXM1, CDK1, MCM4, AC006011.4, PTTG1, UBE2C, E2F8, UBE2T, SNX18P27, HOXD10, ELOVL2, AC006987.5,
RP11-57B24.1, TROAP, GPR19, TEX15, CENPM, NCAPD2, DTL, MCM2, HMMR, GTSE1, RIBC2, CENPU, FTLP12, PBK, SMIM45, CCNB2, RAD54L, CTD-2116N17.1, NRM, TPX2, POLA2, CHRM4, KIF20A, RHBDL3, UBA52P6,
RFC2, PRC1, PXDN, NCAPD3, PRAMEF34P, MELK, PIANP, C1QL1, TACC3, RMI2, SHISA8, RFC5, PLK1, NACAD, ZWINT, KIFC1, CDC6, MKI67, DYNC2I2, TOP2A, TUBG1, ACRV1, CCNE2, RRM2, C1QL4,
MLNR, SACK1D, KIF11, JPT2, CERS1, EFNA2, CDCA5, FAM163B, SPAG5, ZNF732, ATAD2, NEK2, ENTPD8, CDC25C, TMEM106C, MCM3, MCM5, CDCA8, KIF2C, CKAP2L, FANCA, KIF4A, KPNA2, FOXRED2, CENPH,
NKX2-5, CAB39P1, FANCI, CKAP2, ORC1, DHDH, ZNF367, PLK4, NEMP1, AC015977.5, HASPIN, TAF6, FEN1, CENPS-CORT, KIF15, ALG1L7P, CEP55, ANLN, HMGN2P9, STMN1, SPMIP9, CASKIN1, KIF18B, TK1, TIMELESS,
RP11-305M3.2, DEPDC1, GOLGA8VP, TMSB15A, HJURP, PRR11, AC006499.7, FOXE3, FSTL1, RAD51AP1, RP11-472G23.3, HAUS1P2, CMTM1, FBXO5, EEF1E1P1, TAF7L, CCNB1, CDC20, CENPA, TUBB, KIF22, BUB1, CDIP1, NKAIN1P1, SMC4,
ESPL1, NEIL3, C21orf58, RP11-40F6.1, RBMY1HP, PHF19, TRIM49B, KHDC1L, FANCG, LMNB1, CHRNA3, TRIP13, RRM1, SNRPD2P2, RP11-296L22.7, LRRC26, TTK, PEBP1P1, RNF26, RDM1, ITM2C, RP13-685P2.7, AP000889.1, TFDP1, GINS2,
FNDC10, NPM1P17, AC092568.1, KIF23, NECTIN1, DEPDC1B, JPH3, NT5DC4, AURKA, ACTB, PCNA, MCM6, NPPB, KNSTRN, CENPK, RNPS1, AC093142.2, MCM7, CSE1L, KCNAB3, TEDC2, APOBEC3C, PRIM1, DLK2, AC006483.5,
RUMY3, RP11-248C1.4, SKA3, WBP11, RP11-681L4.1, RAD51, DRC10, CENPO, KRT18P17, RP11-816B4.1, EFNB3, REEP4, DIAPH3, OR10AE1P, CDK2, APOBEC3B, CAMK2N2, MDK, SYCE2, PIMREG, HMSD, POU3F1, PDLIM1, CBX1, HOXC13,
ADRA1D, ATP5MC1P4, KB-1517D11.2, PKMYT1, EME1, CSH2, TMED10P2, RAD54B, RP13-177J6.3, AC009133.22, GANAB, BRME1, DDIAS, SF3B4, IGKV1OR1-1, WRAP53, CDC45, GMNN, RP11-426K3.1, FBXO43, TUBB4B, GAS2L1P1, IPO9, MPP2, GPR3,
NCAPG, ANKRD2, FAM169A, TP53I11, KIF24, FAM131B, YWHAE, CCNO, TRIM26, BLM, H1-0, INCENP, VN1R46P, SLC18A3, UBE2I, RP11-1112G13.3, CDC7, DND1P1, ACOT7, CLCN1, HPCA, GDF1, RECQL4, RUMY2, MICB,
MCIDAS, PLA2G12AP1, TICRR, CHST14, RHEBL1, SLC35D3, NUF2, PSMB2, E2F2, MSI1, LASP1, OR2W6P, TP53, FOXL2, LRRC20, KATNBL1P3, CDCA7, SLBP, WDHD1, NCAPG2, DSN1, PKM, GAPDH, MSH2, RP11-212D19.4
